pectoral fin skeleton
Danio rerio, FishEnrichr library Phenotype GeneRIF

Set type: genes linked to the term through PubMed papers that mention both

Genes (11):
bhlha9, fgf24, mir196a-1, mir196a-2, mir196b, mir196c, mir196d, pax1b, rpz, shox, tbx5a
